# RHOXF2B (Rhox homeobox family member 2B)

Organism: Homo sapiens
Source: ChEA3 tissue library, prostate
Content: genes co-expressed with the factor in samples of this tissue

Co-expressed genes (300):
RP11-179A10.2, RP11-154D6.2, RP11-324H7.1, RP3-455H14.1, GJD2, PDCD5P1, TM6SF1, RPL5P32, RPL5P6, RPL35P4, NPFF, RP3-445O10.1, HMGB1P4, RP13-258O15.1, RPL10AP5, HMGB1P26, CETP, RPL35P1, RP11-69M1.3, AC079834.1, RP11-61K20.1, RP11-259P15.4, OR4C46, RP1-101K10.4, WI2-2334D6.1,
TRAV8-5, ICAM2, OR1L8, RAB11AP1, RPL12P34, CARD16, FTLP15, RPL12P8, AKR1B1P7, ZNF705B, SLC60A2P1, RP1-290F12.3, RP11-793I11.1, FTLP5, FABP5P10, CTD-2302E22.1, DNAJA1P2, RP11-248J23.5, RP3-399J4.2, AP000281.1, AC013470.8, ATP5PBP6, RPS7P13, RBMX2P5, RP11-307L3.2,
RP11-10D7.5, UBBP5, GUSBP8, HMGB1P29, SLC25A6P4, RPL17P2, RPL5P3, TCN2, AC004692.5, CTD-2046J7.1, RPL12P39, BDH2P1, RP11-3K16.1, RPL7AP64, RPSAP8, RP11-454P7.1, MYL12AP1, RPL7P56, TPT1P2, RP11-439I14.1, PGDP1, RPL35P9, RP11-713C19.2, ARF4P1, RPLP0P7,
RPL11P5, SLC25A6P2, RP11-123J14.1, RP11-3D23.1, MTND4LP1, DNAJB5P1, UBA52P3, RP11-193E15.4, RP11-606P2.1, RP11-438P9.2, ARPC3P5, RP11-114F3.2, EIF1P3, RP11-628J14.1, MMRN1, HMGB3P5, IFITM9P, RP11-392P7.1, RPL27AP8, RPL21P103, RP11-325E14.2, RPS26P54, RP11-218F4.2, CTB-47B8.1, RPS27AP1,
RPL12P10, DNAJC15, RP11-864G5.1, UBE2D3P1, RP11-173E2.1, RPL34P27, CTD-2587H24.1, BTF3P13, RP11-316E14.2, RPL23AP41, RP1-181J22.1, RP11-166B14.1, HNRNPA1P24, RP11-1099M24.8, HSPA8P20, RP11-335F8.2, CLEC14A, AMD1P2, RNASEK-C17orf49, AC068522.4, RPL15P21, RPS26P11, SLC25A5P2, PSG9, HNRNPA1P71,
IGSF23, RP11-73B8.1, RP11-336N8.3, ERP29P1, RPL3P11, RPL9P2, SPATA3, GABBR2, RPL5P28, RPL31P63, RPL7P49, RPL35AP21, RP11-255I10.1, FDPSP5, ZNF705G, RP11-1018J11.1, TOMM20P4, RP11-84H6.1, TUBBP9, ATP5MC2P4, FTLP2, YWHAZP2, RPL21P132, HTR1B, CTD-2228K2.2,
AD000671.6, RPL34P18, HMGB1P13, PSMC1P9, RPL7P12, MMP1, RP11-467I20.3, RP11-407P2.1, AC083873.4, RPL12P19, ST13P19, GAPDHP14, AC012065.5, RP11-561O4.1, RPL23AP75, RPL21P67, RPLP1P13, PRR29, RPL3P10, RP11-157F20.1, RPL21P127, HNRNPA1P23, RP1-127B20.4, RP5-928E24.4, RP4-792G4.3,
RPSAP7, RP11-718B12.5, MORF4, RP11-346C16.4, GAPDHP31, EIF3LP1, RP11-941H19.2, HNRNPA3P7, AC002069.5, RP1-228H13.1, RPL12P33, RPL5P25, ELOCP2, RP11-30K9.1, AC002310.17, EIF4A1P9, GAPDHP76, RP11-696L21.2, AC097711.1, ZNF705D, LSM3P2, RPL21P111, RBM8B, RP1-249H1.3, EFEMP1,
CCL15-CCL14, NDUFB4P12, AP000797.1, RPSAP49, EIF4A2P4, ADGRF5P2, GS1-21A4.2, ZG16, RPL21P65, RP11-354K4.1, RP11-449L13.2, ECSCR, ERVFRD-1, RPL31P35, AC013429.5, CTD-2515H24.1, PHOX2A, LA16C-360H6.2, GS1-44D20.1, NPM1P32, CTD-2062F14.2, RP11-686D22.7, RPL36AP40, RP11-715J22.1, RPS10P3,
RPL21P10, LYPD4, ANGPT2, H3C9P, RPL15P2, RPL13AP23, LRRC43, RPL3P5, PPIAP15, ARGFX, LRRC17, RPL5P22, RPL5P1, RP11-24B13.2, RPL21P18, RPL21P11, CABP7, SETP4, RPL17P43, RPS4XP20, RP11-253E3.1, RPL17P26, RPL21P131, AP000357.4, RPL21P120,
AC008694.2, GPATCH11P1, RPL21P39, ST13P5, RPS15AP38, RP11-123M21.2, GAPDHP28, RPL7P38, PROS2P, AC111155.1, RP11-578F21.4, ZNF90P3, EIF3LP2, RPL7P24, RP11-680H20.1, RP11-435F17.1, RPL36AP21, BTF3P10, BCLAF1P2, ING3, RPL12P41, ANXA2P2, HMGN1P14, RPL7P13, BRD7P5,
TRIML2, RPL9P18, RPL7P59, RP11-701I24.1, RPL12P35, RPS15AP24, AC098824.6, RP11-23E10.4, RPL21P2, RPL12P6, FSCN3, RPL13AP2, RP1-292B18.1, RP11-209A2.1, SLC25A48, AC013470.6, ACVRL1, HNRNPA1P56, PHACTR1, RPL19P21, RPS3AP49, RP11-9D8.1, RPL5P24, RPL21P4, AC073072.7
